Organism: Homo sapiens
Source: miEAA, NPInter precursor

microRNAs (1):
hsa-mir-210

microRNA set: NONHSAG021667
